congenital nonspherocytic hemolytic anemia 10
Caenorhabditis elegans, Alliance of Genome Resources disease annotations

A congenital nonspherocytic hemolytic anemia that has material basis in homozygous or compound heterozygous mutation in the GSR gene on chromosome 8p21.

Identifier: DOID:0051009
Synonyms: CNSHA10; Hemolytic Anemia due to Deficiency of Glutathione Reductase, in Red Cells; Hemolytic Anemia due to Glutathione Reductase Deficiency
Parent terms: is a congenital nonspherocytic hemolytic anemia
Evidence codes: IEA electronic annotation

Associated genes (1):
- gsr-1 (Glutathione reductase, mitochondrial): implicated via orthology, IEA based on GSR (Hsa)
